Organism: Rattus norvegicus
Source: Gene Ontology annotations
Aspect: cellular component
Evidence codes: IBA biological aspect of ancestor; IEA electronic annotation; ISO sequence orthology

Genes annotated directly (4):
- Rragd (Ras-related GTP binding D): part of, IBA; IEA; ISO
- Rragb (Ras-related GTP binding B): part of, IBA; ISO
- Rraga (Ras-related GTP binding A): part of, IBA; ISO
- Rragc (Ras-related GTP binding C): part of, IEA; ISO

GO term: Gtr1-Gtr2 GTPase complex
A heterodimer GTPase complex. In S. cerevisiae, this complex contains Gtr1p and Gtr2p proteins.
Identifier: GO:1990131
Parent terms: is a GTPase complex
